hsa-miR-96
Homo sapiens, miRecords validated targets

Validated targets (10):
- ADCY6 (adenylate cyclase 6): PMID 17597072
- AQP5 (aquaporin 5): PMID 19363479
- CELSR2 (cadherin EGF LAG seven-pass G-type receptor 2): PMID 19363479
- FOXO1 (forkhead box O1): PMID 20028871
- HTR1B (5-hydroxytryptamine receptor 1B): PMID 18283276
- IRS1 (insulin receptor substrate 1): PMID 19502786
- MITF (melanocyte inducing transcription factor): PMID 17597072
- MYRIP (myosin VIIA and Rab interacting protein): PMID 19363479
- ODF2 (outer dense fiber of sperm tails 2): PMID 19363479
- RYK (receptor like tyrosine kinase): PMID 19363479
